# histone H3K27 dimethyltransferase activity

Organism: Homo sapiens
Source: Gene Ontology annotations
Aspect: molecular function
Evidence codes: IDA direct assay; IEA electronic annotation

Catalysis of the reaction: L-lysyl27-[histone H3] + 2 S-adenosyl-L-methionine = 2 H+ + N6,N6-dimethyl-L-lysyl27-[histone H3] + 2 S-adenosyl-L-homocysteine. This reaction is the successive addition of two methyl groups to the unmethylated lysine residue at position 27 of histone H3, producing histone H3K27me2.

Genes annotated directly (1):
- NSD3 (nuclear receptor binding SET domain protein 3): enables, IDA PMID:16682010; IEA

Identifier: GO:0140952
Synonyms: histone H3-K27 dimethylase activity; histone H3K27 dimethylase activity; histone H3K27 mono/dimethylase activity; histone lysine N-dimethyltransferase activity (H3-K27 specific)
Parent terms: is a histone H3K27 methyltransferase activity
